Experiment (factor, cell type, genome): CEBPB IMR90 HG19
Species: Homo sapiens
Database: ChEA3, ENCODE ChIP-seq library
Content: genes bound by the factor in one ENCODE ChIP-seq experiment

Putative targets (1825):
KRABD5, ZNF548, GADD45B, DDX20, GMPR2, RNF149, ZNF479, SPTY2D1, KLHL28, MCTS1, SLC9A9, CDYL2, SLC39A1, MEST, ZDHHC16, E2F2, RNF141, RIN1, MIF, PMM1, RAP2B, TMEM222, MX1, AKNA, JUND,
ZNF263, SNAPC5, MBIP, UBE4A, CPTP, ST3GAL1, ABCA13, TNFRSF19, MYL6B, PAPSS1, TPRA1, ABHD17B, AHCYL1, NDUFS4, NDEL1, DDIT3, CETN2, MAGOH, TRIM33, PPIL4, FOXF2, LEO1, MIR3178, SNX17, LIN52,
RRN3, AGA, BIN3, FFAR4, SACK1A, CNOT2, CES4A, ZNF221, DMTF1, FAP, WASHC5, CLK1, TMEM106B, FOSL1, JPX, RBM45, METTL23, ZNF132, ARAF, SULT1E1, ELL, EID1, RSL1D1, RAB39B, KDM5C,
GPC2, HTR7P1, CNKSR3, APOC3, AKR1C1, NTHL1, ARL5B, TPX2, NEMF, ODF2, SEC23A, MLLT11, RRAGB, GIN1, GYS1, RAB30, CASC3, RPRD2, RER1, ZNF57, ATP5MC3, MEFV, AKT3, MED20, LYRM7,
RGS18, BST2, DCAKD, ZNF473, CD109, S100PBP, TREM2, H2BC9, BTF3, CYP2W1, ZNF14, INHBA, TSR2, FBXO38, NAMPT, MIR4676, MIR591, SSX7, RABIF, TP53RK, PPIL6, TBCCD1, DRC8, BICDL3P, MINPP1,
HK1, RABEPK, PARP1, COQ2, CYP51A1, AXDND1, PTPRN, MIR639, ZNF568, RPS24, SNORD70, COASY, RPL24, COQ7, CDKN1A, COX7A2, FANCL, ADAMTS1, YIF1A, RPL32, NOL6, DNMBP-AS1, SCD, RWDD1, PRKAB1,
DRC3, LINC00114, ANKRD9, REXO4, METTL15, TRIM4, CTH, BDKRB2, PNPLA2, ADH4, GBP2, RPL3, TAF12, NDUFS7, CCT5, CD55, RPL23, S100A13, KLHL12, NARS1, CCNL1, MIS18BP1, FGF14, ANKRD1, YARS2,
POLR2B, TRPS1, SEPTIN7P2, C2CD3, ETNK1, RHOA, TRAPPC11, PRCC, ZNF660, MIR3651, GPX8, PRDX5, SCARB2, RBM7, RASSF8, RPS27L, ARL15, RND3, SERINC3, TMEM71, EFHD1, PMS2, DGUOK, AGPAT1, ARL5A,
CDIPT, ADD3, MITF, FANCA, CLPB, HNRNPH3, LZTFL1, RPL36A-HNRNPH2, GINS4, EGOT, ZNF586, ECSIT, ABHD11, CRNDE, CSTF1, CDCP2, LCN2, GPALPP1, PTCD3, DCTN2, ASNS, DHRS12, ACE2, NAXD, PNKP,
SIRT2, SNORD45C, EIF3D, TEX9, METTL2B, MORC3, CDCA8, RGS2, FBXO24, DNM3OS, DLX1, ACD, SIAH2, PKIB, H1-1, UFM1, PDCD2, ASNSD1, LSM4, SLC25A33, TMEM64, KNTC1, PSMA3-AS1, MFAP1, CCM2,
UTP14A, ETNK2, NSDHL, EBPL, ATP1A1, BUD31, WDR7, LCMT1, H3C3, ABLIM1, CIMAP1C, CEP57, PLPPR4, NSUN5, CDK16, ZEB1-AS1, TCTA, MYOCD, GLS2, ZNF718, GNAI3, ING4, TRAPPC2B, RPSA2, IL3RA,
HMG20A, AGO3, PRDM1, MIR4435-1, CXCL14, STMN4, IRAK3, OTUD5, ZC3H15, SLC7A11, HIRIP3, MDP1, MON1A, DDX5, ANKRD40, CD68, TSLP, KRTCAP2, GALNT4, AGK, ATF6, MIIP, APLF, JDP2, TBX5,
H2BC17, PCGF1, SQLE, CAV1, ZNF521, SLC25A43, POLR3H, RPS27, RANGRF, SPRY1, RECK, H3C6, CREG1, GUSBP11, ATP11C, PNPT1, HSD17B7, MORC2, CHMP2B, HINT3, PAFAH2, CRKL, SPOP, CDC42SE1, GPATCH4,
ZMIZ1, RBM4, FAM47E, PUM3, ATP6V0E1, RHOT2, ALS2, RAD9B, ESYT1, POC1A, GOT1, ESYT2, PPP1R15B, PARD6B, MTFR2, HAUS6, DDX59, ZKSCAN5, NUP58, ZNF706, PJA1, ZNF805, SEM1, MAEA, TP53,
CCT8, LUC7L2, MRPS30, PLXNB1, UNC79, AGAP1, GTPBP10, CXCR2P1, NACA, SNORD48, BRCA1, NDUFAF2, CDKN2D, SRRM2, SFPQ, MIR4482, CCND2, PLXNB3, SEC23IP, PRMT3, PLK4, BEST1, DYRK1B, GABRA4, VIM,
PLSCR1, LAT, MIR4757, IFITM3, SRFBP1, TRIP6, PLXNA2, LAPTM4A, OGN, ZC2HC1A, TSEN34, LMBRD1, LIAS, KDM3A, RBBP8, MED28, GGCT, EPS8, PER2, UGP2, TXNDC16, UBTF, COMMD3-BMI1, FNTB, ESCO1,
MIR1539, RSU1, LRRC17, BFAR, IFT122, CTDSPL2, SNTB2, ZNF180, TOMM5, FAR2, PRMT9, TSN, NFU1, SERPINF1, MRPS9, SNORD72, RAB14, ACADSB, YIF1B, KRTAP8-1, CCNQ, RPA2, AMPD2, GPR39, CYP4V2,
NIBAN2, EMG1, RHPN1, CISD1, ARGLU1, SKA1, SSBP1, GPC6, AP1S2, VEGFD, PFDN2, NSMCE2, LGALS8-AS1, ZNF384, PARS2, SNX14, U2AF1L4, FOSB, PDE7B, WDR64, NFE2L2, INO80, TMEM150A, PFN1, PTRH2,
HYOU1, RIC1, FGF2, LINC00293, AURKA, KIF20B, OGDH, ARPP19, HAGH, TWIST2, TRMT10B, C2CD2L, PMPCB, MDM4, TRUB1, WDHD1, PRECSIT, NUCLEOLIN, BORA, MBNL2, N4BP1, ANKRD22, TMEM147, ABCE1, PGK1,
THAP5, SPIB, BACH2, ARHGAP22, MIR3154, POLR1F, NLGN1, CFLAR-AS1, CCDC124, MTF2, F3, SNRPF, TPD52L2, AGTRAP, IDS, IARS1, TRIM56, IKZF5, PIERCE2, FEM1B, CHCHD5, AIDA, SKIC8, SHTN1, UBFD1,
RBP1, POT1, PI4KA, TGM7, DNAJC16, COG6, ERCC5, NDUFB6, ZNF784, AURKB, TCN1, KATNIP, ZNF217, COPS3, CALCA, TMEM200A, LYPD3, FAM24B, PSMB4, ZNF847P, PELP1, TM7SF3, TPR, ABCA17P, IL6R,
CDNF, RPS6KA5, PARL, LTBR, PABIR3, RARB, ITFG1, NCBP2, ELOVL6, MIRLET7I, ARL4D, TIA1, LPIN1, OGT, EIF4EBP3, SLC4A1AP, PAXBP1-AS1, TIPE1, CCDC89, SUMO1, NECAP1, HMGXB3, USP2, LINC00254, PCDHGC5,
SERINC1, GDF5, METTL14, FMN2, CEP78, CCNA2, ZNF711, PRC1, SESN2, RNF39, ENPP2, PRKRIP1, FRMD6, CPEB3, OSBP, UTP11, PSMD14, SIRT1, SF3B5, FAF1, TMEM170A, ZNF549, PITPNC1, ANP32B, IER3IP1,
ABCA3, SGO2, PRPS1, LSM1, ZEB1, AMZ2, DSE, RLIM, FBXO10, SOX30, GSTP1, NRAD1, NAT10, PLPP6, CAVIN4, ZNF671, ZNF547, MCM8, UQCR10, TMEM14C, ZNF414, BBC3, QTRT2, SNORD16, CLCN3,
AASDH, NR3C1, TMX4, GSG1, PLEKHH3, NADK2, ZNF581, FER1L4, DDX6, HEATR1, TIGD7, TRMT61B, MATCAP1, ZC3HAV1, SLC35A5, GCC2, MAP4, ZNF829, PIGK, CEBPZ, PRKRA, RAB20, ENTPD3-AS1, PPM1B, PHGDH,
ZNF471, KCTD4, INHBC, PGAP2, GOLPH3L, HSPA13, TMEM14A, APPBP2, COL13A1, LIN37, QTMAN, BDP1, EDA2R, H2AC12, EFR3A, SERPINB8, CFAP36, TTLL5, ALKBH2, GGT5, WDPCP, WBP4, CCT3, CBX5, ZMAT2,
ZNF616, MTMR4, ABCA11P, DCUN1D5, PCBP1-AS1, UBE2F-SCLY, LINC00184, ACOT13, TNC, CDCA5, EIF4B, LINC00471, MRPS21, BCAP29, E4F1, ZNF510, GM2A, SLC25A3, GOLT1A, EARS2, NRARP, BACE2, CEP68, FAM76A, RNF185,
DAAM1, INTU, TAC1, GLYR1, C1RL, BYSL, DKC1, HSPB8, TMBIM1, TBC1D7, USP22, KBTBD7, GORAB, ADAMTS6, NUFIP1, RIOK3, ZNF75A, ADAM28, MIR4435-2, H2AC16, ATP5ME, RPL31, MIR100, SMCR8, RFX3,
CLDN22, NCAPH2, OR51E2, TENT4B, VPS29, RPS19BP1, SLC30A7, MFAP2, EXD2, SEC62, UQCRFS1, MIR137, DBP, IFITM2, GET1, CPSF6, IRS2, DEFB1, ZNF33A, DDX52, XRN1, ARMC3, ADAM9, ARG2, ZFPL1,
LINC00313, RND1, ZNF785, RNF182, SETMAR, CMTR2, AGPAT4, PSMD9, PTGDS, MIS18A, CYCS, SETD4, NOM1, GPATCH11, PELO, DGCR6, TMEM184C, TPK1, TNFSF13B, VAT1, F2RL2, SNX12, SEC22B, CCDC191, FNBP4,
ETFDH, MALAT1, SNRNP40, MARCKS, RPRD1A, SUN3, SASH1, HNRNPLL, AP3B2, FDPS, REV3L, TMX1, SNRPE, GFM1, ZFAND4, ATP2B4, NHP2, COLGALT2, ETF1, CCDC14, EPRS1, SLC25A37, TEX264, SUGP2, PHLDA3,
PDGFRA, NUSAP1, RP2, RBM3, MDH1, S100A6, KIF18A, EFNB1, PYGO1, POFUT2, CMTR1, CALCRL, ETV1, SPATA4, SYCP2L, RPL34, TRAPPC1, ZDHHC9, RPL36A, IFI16, H2AC20, C1QTNF7, ITGAX, RPL21P28, KPNA6,
SEL1L, OGFOD2, TARS1, RPL22L1, PTGS2, YWHAB, RBM15B, GPT2, WDR89, MGST3, TRAPPC6A, AKAP13, CUL2, FANCB, C1S, SEMA3C, RABL2A, SOX4, TRMT1L, VNN1, PLCL1, SNORD6, SP100, FCF1, HSPA9,
HECA, PRRC2C, TMCO6, POLE3, SCN8A, JADE2, POLR2M, VPS45, RNU11, WDR41, CA12, HAUS5, SPARC, NFIA, RAD21, LINC01433, STK38L, PIK3R4, DUS4L, ATP9B, FDX1, MKLN1, MRPS33, TCEANC2, ARL3,
WASF1, CD2BP2, TOR1AIP1, TP53I3, C4BPA, MIR155, S100A12, HERPUD1, FASTKD3, MIR3129, TXLNG, HNRNPF, URAD, SUPT7L, HMGB2, RGL1, IGFBP5, DNASE2, SDHB, TAF5, ARPC5, RPL13AP5, RGMB, MIR378E, IPO5,
AXL, PSMD8, OGA, IFT25, UGGT1, SMARCA5, DCTN3, MPV17, CCNT2, MMAB, HMGN5, ALG3, ZBTB11, TENT2, CASP4, PHF20, PNN, LENG1, RPS26, SLC16A4, KLRD1, DUS3L, DDR2, DARS2, RSRC2,
CAMKMT, INO80B, B4GALT5, UQCRB, YME1L1, LRRC4C, UBL7, HNRNPH1, ALG13, F7, YJU2B, CARS1, NECTIN3-AS1, SDR39U1, POLI, DMKN, ZC3H4, RPL26, NBR1, TRMT6, SPATA41, BRAT1, UBE2B, COQ5, PCDHA5,
CNTROB, LIG4, FTL, EIF2B4, THOP1, IGF1R, INTS11, HNRNPH2, CALM2, CAHM, SLC25A12, GRIK2, LGI1, IER2, SPNS3, TOPORS, ZCCHC17, PCDHGA12, ENSA, APEH, ZNF683, PSMA6, CPS1-IT1, FAS, ALG10,
KIAA0232, RSPH1, EEF1AKMT1, SIX5, FBXO42, RTN4, MATN3, MDH1B, HMMR, GLIS1, TSEN15, RANBP10, ZNF155, ISG20, CFH, GYPC, XYLB, RPL13A, FRZB, SIX4, CCPG1, MON1B, RASSF9, CAPN1, ERBB3,
CD274, TMEM59, ISL2, ZNF577, PCBP2, ZNF225, CDC42EP4, CHD7, PEX26, UBAP1, TMEM126B, FBN2, TTC39B, SOCS2, SPATS2, FAM234A, BPGM, BORCS5, IL32, DOHH, OS9, NIPAL4, STRIP1, MIR222, SREK1,
RAB7A, STX12, ISOC2, SLC25A45, SLC23A1, RAMAC, H2AC8, OSGIN1, RAP2C, CAP1, PTPRQ, USPL1, ALG12, RPS3A, VNN3P, UBA52, OGFOD1, DHX34, DKKL1, ULK4, TFG, ANKRD2, H2AC7, LINC00111, SNTB1,
FGD4, MLF1, TLL2, GUCA1A, CENPI, DDAH1, MCM10, FLYWCH1, LINC00161, SYNJ1, TGFB2, MCM7, HLA-L, ANAPC10, ZBED3, TTC14, SLC6A9, RAB27B, IFT140, TBL1X, NMT1, DTWD2, LAMTOR5, VPS4B, AMACR,
TNFRSF10B, GMCL1, THAP9, INTS9, SNORA84, SFXN2, ZNF493, ZNF641, SPATA13, TMSB4X, HMOX1, CXCL8, DPH3, DDRGK1, MRPL45P2, H4C6, S100A11, AATF, SGPP2, PPP4R3A, GARS1, H2BC10, MED7, ZC3H7A, MCL1,
GOLGA2, MIR296, MIR592, SACM1L, AREL1, XAGE5, CELF6, ERCC8, LINC00473, MTO1, HRH1, ABCG1, PPP4C, UBE2F, NAA50, LMTK3, SNAP23, MAP2K7, ZNF526, DLGAP1-AS1, ATP6V0A1, CLTA, MRPL54, TECR, ATG9A,
NCSTN, SCNM1, EXT1, CHSY1, CYP27B1, RBM39, NSMCE1, IFNAR1, RBM43, HOXB9, DECR2, FCHO1, MIR3175, LANCL1, NPHP1, CSTA, ULBP1, NCOA5, NUP98, SRPX2, RIPK2, MRPL55, PDCD1LG2, NOL11, TMUB2,
TMEM120A, FUNDC1, PSMC5, CDHR4, AARS1, ATXN1L, MIR4657, SCAF4, AP1G1, PLRG1, OTUD6B, ARNT, MIR583, HAS2-AS1, TUBA8, LDLR, GALNT15, SBDS, EDEM2, CFL1P1, CARD16, ABHD10, PCNA, CREBL2, TRPM7,
MRPL22, CCDC47, ALPK1, B3GAT3, RSBN1, HSD17B7P2, NISCH, GBP3, PRKAR2A, COQ10B, NRF1, EIF4A3, DHX9, DCAF6, KIF23, CCDC66, PTPN9, RTL9, NIT2, PCDH12, ZRANB2, RAD51, WDFY3-AS2, CYB5D2, COPZ1,
SLC9B1, AP2B1, PHC3, SLC36A4, FEM1C, FBXL13, PLAUR, H2BC21, GSTO1, CCT4, CBR4, SOCS4, AMER1, LIF, ELOVL5, SNORA80A, TTC1, EMC9, OPA1, ALG10B, SAMM50, PSMB5, ZNF90, POLR1H, UBXN2B,
ACP1, NARS2, DLD, NSRP1, PARN, TMEM126A, UBE2A, PARD6A, MRPL44, CSNK1E, WDR59, ZNF394, GPR180, PUS7L, SPOCK2, ROCK1P1, RXRA, ZNF749, BCKDHA, PLEKHG4, ZBTB5, GLA, HNMT, DNAJC12, H2AC21,
ZNF91, CACNA1I, DDX39A, TNFAIP6, NR1H2, GRWD1, MORN1, SPPL2A, MARCHF5, GREB1, TOP3A, POLR1A, SLC30A9, ANKZF1, ZNF767P, MIR1205, CNPY2, HLCS, MINDY1, HSPB7, ZNF655, LINC00467, VMP1, SEPHS2, METTL5,
SGPL1, BNIP3L, COTL1, TDRG1, EMC2, MGST1, EIF2A, MVK, PRKN, PRR13, SCOC, RPIA, SP140L, H3C12, TUBA1A, IL1B, DDA1, DRAM1, EEF2K, ADGRF4, BROX, ZC3H12B, N4BP2L2, EXO1, VCAN,
RNF114, ALCAM, TMEM255A, RFNG, ZNF738, FAM120AOS, DOLK, LINC00200, EIF2S2, SELENOT, UBLCP1, HOXD11, EEF1G, MOSPD3, EXOC8, HDAC11, ZNHIT2, MACROH2A2, HIVEP2, KRTAP1-5, MYL6, DDX11L2, ZBTB1, CAST, TMEM41B,
LPO, SZT2, LIPT1, SPATA24, EMD, FBXO15, ZCCHC8, ZNF486, LINC01061, CDADC1, MIR221, PYCR2, PRMT1, LRCH4, LDLRAD3, RBBP6, MAP9, PRPF8, ATAD3B, THYN1, PTGES3, SNORD125, COL6A3, GBP1, TPRKB,
RPL9, CAMP, RBP4, TUSC2, INCENP, SLC27A4, IFIT2, TESK2, MOCS3, SYBU, NRDC, HSPA14, WDR4, FBXO22, NIPA1, AFG2B, LYPD1, PANK1, RAB3A, LTN1, MRPL3, HPD, HOOK2, RNMT, DIRAS3,
ARPC1A, AGGF1, BAG4, SLTM, DLG2, DBI, DCTPP1, FHIP1B, ZC3H12C, LARP7, UTP6, MIR4493, P3H2, PLEKHB2, YTHDC1, TRAFD1, ATP6V1D, CALD1, RNF20, ZNF613, NEMP1, UNKL, ZNF423, TMEM167A, KCTD13,
PREPL, DDX10, LRRC75B, GABPB2, VTN, SYF2, MARCHF3, ASL, KRT17, TBC1D8B, FBLN5, MSMO1, WASHC3, MZT1, ARAP3, H4C8, ZNF670-ZNF695, TNFRSF1A, HPSE, ZNF816, ISCA1, SWT1, INTS3, FYN, EXOSC9,
ARMCX2, LAMP2, MIR4453HG, HSD17B11, NAF1, GALNT11, DENND4A, PIAS3, CCSER2, WDFY2, SLC39A10, CIPC, GREM2, XRCC5, PUS10, UBQLN1, NIT1, NOLC1, TREM1, MST1P2, HOXA5, APBB3, PC, RRP36, CCDC28A,
GPCPD1, STOM, SMC1A, IDH3A, AIMP2, PHB2, ABCF2, XRCC4, ZMAT1, BBOX1, CNN1, CAVIN2, DMAC2, ZNF461, RBM23, ITGA5, UVRAG, CSGALNACT1, ZXDA, HMBS, SENP7, ZNF559-ZNF177, BSDC1, COX8A, USP3,
NR3C2, IFIT1, PKNOX1, OCIAD1, ENOX2, GORASP2, WBP2, CDC7, FLRT3, SND1, MAPKBP1, ACTR1B, MIR4741, ALOX5AP, DNASE1L3, JMJD6, SGTA, MIR3936HG, RPP14, RHEB, NUP35, NUP188, PFAS, DYNC2LI1, FAM186A,
APOO, CPM, EXOC6B, TIMM13, BIN1, PCDHGA2, CWC25, ZNF816-ZNF321P, TPM1, ACTBL2, CFLAR, PCDH18, NOP2, PPME1, LIPH, SNORD91A, NANS, NFKB1, LYSMD1, CTBP1, SNORD49A, ADORA3, CALHM5, ZNF766, SPRY4,
SUMO2, MBD1, RBM34, CENPH, INO80B-WBP1, NFKBIB, DUSP16, STEAP4, GLRX, JUN, DDX19A, IMPDH2, PPP2R3C, ITGB3BP, CENPL, IFT81, PDIA4, MRPS15, MMP19, ENPP3, FBXO32, KCNJ16, CPB2, QPCTL, SECISBP2L,
NCBP1, KCNT2, ZNF670, HEBP1, ARMC6, ZRANB3, IRAK4, H2BC5, PNKD, EFCAB7, MAK16, SMARCA2, ACYP2, FAM13B, ACTN1, SERPINE1, ANKMY2, TRIP12, ZNF571, TSPYL1, H2BC18, DXO, NDUFA8, CREB3L4, HCG18,
YAP1, CDCA2, RPL21, COL5A3, PRLR, BATF2, CHCHD1, LIG3, ZNF808, FARSA, RSBN1L, ATAD1, ACOT9, SNHG12, ASB2, NRBP1, H2AC13, LINC00526, NUPR1, SLCO2A1, BTRC, GAR1, COX18, SUMF2, SYAP1,
PRAF2, NTRK1, ITFG2, BCL2A1, IRF2, ATG16L1, ATG2A, HAL, RNFT2, ATG7, HCFC1R1, RDH11, SELENOI, PSAT1, SNHG15, PPP1R12B, SWI5, LINC00469, GTF3A, CCT2, SYT11, RO60, PCNT, RPS5, ZC3H11A,
LETM2, DCAF11, ANXA1, UPP1, CRYAB, NAP1L5, TEKT1, GPATCH3, SGMS2, ZZEF1, H3C4, TM4SF1, DDI2, NSMCE3, NUDT21, HEATR5B, NDUFAB1, FLVCR2, ZNF843, LOH12CR2, TSC2, BET1, ANAPC13, GNA12, LLPH,
DLEU2, PLA2G15, ARPC2, ZSCAN31, PRNP, ABCA15P, ZNF674, EIPR1, FASTKD2, UBE2J1, FAM167A, ZNF669, BCL2L13, CHIC1, PTP4A1, ZNF280A, MED8, PDP2, SUMO1P1, EMP1, ZNF500, LARS1, SNRPG, ICAM1, ETV3,
FKBP15, ZNF595, PALLD, IGDCC3, TOP1, TRMT10A, SEMA4C, AADAC, PQBP1, RPS6KB2, ITGB1BP2, OLR1, BOD1L1, PI4K2A, MEG3, RABEP2, MIR3165, ZNF428, MSI2, SLC25A26, CTCF, CCDC159, CAPS, APOOL, ABCC3,
IRAG1-AS1, ZNF490, ZNF222, LACC1, DYNC2H1, PLXDC2, ZNF566, CXCL17, CDC37L1, TYSND1, MED29, IFT38, SP2, GPS1, MIR138-2, TSFM, THAP3, PAM, CEP164, ECE2, SBSN, MTRR, FOXN3, CCDC90B, MSH2,
CUEDC1, ANK2, RPS19, RPS13, NSL1, BIRC3, NUCB1, HERPUD2, MMP1, GTF3C1, TATDN3, DRP2, HLTF, EIF3M, GPR85, C3, BCAS2, ETFB, PPP2CA, CCNB1IP1, ZNF169, MIR4645, SDHAF1, SLC45A4, TRIB1,
PTX3, STAR, SYNPO2, TSPYL4, OIP5-AS1, ZNF726, DHPS, MDC1, SGK1, ARHGAP24, NBR2, LOX, ATP5MC1, COMMD3, IPO11, NDUFA11, RPL23AP7, HAX1, SARNP, ANGEL2, HSDL2, ABT1, SF3A2, NIPA2, EVPLL,
IFNGR1, DYNLT3, KRT34, NAPA, LPXN, UBB, SULT2A1, SCLT1, HBS1L, LEP, LYPLA1, ARMC10, PCF11, RAD23A, RILPL2, NFATC2IP, LRRFIP2, ERI1, PRICKLE2, IL20RB, EAPP, H2BC13, ZNF573, TMEM9, ATP5MK,
DNAJC19, TSPYL2, NSUN6, LGR4, HCCAT5, SRF, GXYLT1, TTC22, UBR5, FAM131A, ODAD4, CASP9, CDS2, PER1, LMOD1, MARS1, RPN1, EXOSC1, PDE4A, MORN5, OIP5, CRELD2, TEAD1, NIN, CRELD1,
KIFBP, PYHIN1, FAM120B, FIBIN, DYNC1LI1, PITRM1, ZBTB21, RPF2, NABP2, NUP42, CALCB, CCDC121, RBMX, MED30, ALDH18A1, LAS1L, ELP3, TRMT1, VPS37B, SIRT4, BCL6, BDH2, PLEKHG5, PPIG, MORC4
